RISC-loading complex
Danio rerio, Gene Ontology annotations

A trimeric protein complex required for the formation of a mature RNA-induced silencing complex (RISC). In humans the complex is composed of the endonuclease Dicer (DICER1), TRBP (TARBP2) and the Argonaute protein Ago2 (EIF2C2/AGO2). Within the complex, Dicer and TRBP are required to process precursor miRNAs (pre-miRNAs) to mature miRNAs and then load them onto Ago2. Ago2 bound to the mature miRNA constitutes the minimal RISC and may subsequently dissociate from Dicer and TRBP. This complex has endoribonuclease activity.

Identifier: GO:0070578
Synonyms: microRNA loading complex; miRLC
Parent terms: is a endoribonuclease complex
Aspect: cellular component
Evidence codes: IBA biological aspect of ancestor; IEA electronic annotation; ISS sequence or structural similarity

Genes annotated directly (3):
- tarbp2 (TAR (HIV) RNA binding protein 2): part of, IEA; ISS; IBA
- prkra (protein kinase, interferon-inducible double stranded RNA dependent activator): part of, IBA
- dicer1 (dicer 1, ribonuclease III): part of, ISS; IBA
